# NONHSAG053781

Organism: Homo sapiens
Source: miEAA, NPInter mature

microRNAs (64):
hsa-miR-103a-2-5p hsa-miR-106a-3p hsa-miR-106b-3p hsa-miR-1197 hsa-miR-1306-3p hsa-miR-130a-3p hsa-miR-130b-3p hsa-miR-132-3p hsa-miR-139-3p hsa-miR-142-3p hsa-miR-149-3p hsa-miR-15b-5p hsa-miR-16-1-3p hsa-miR-181b-3p hsa-miR-18a-3p hsa-miR-18b-5p hsa-miR-195-3p hsa-miR-19b-1-5p hsa-miR-200b-5p hsa-miR-200c-3p hsa-miR-20b-3p hsa-miR-212-5p hsa-miR-23a-3p hsa-miR-23b-3p hsa-miR-23c
hsa-miR-27b-3p hsa-miR-301a-3p hsa-miR-301b-3p hsa-miR-302a-3p hsa-miR-302b-3p hsa-miR-302d-3p hsa-miR-302e hsa-miR-3064-3p hsa-miR-323a-3p hsa-miR-330-3p hsa-miR-342-3p hsa-miR-3529-5p hsa-miR-362-5p hsa-miR-3666 hsa-miR-372-3p hsa-miR-373-3p hsa-miR-409-5p hsa-miR-424-5p hsa-miR-425-5p hsa-miR-429 hsa-miR-4295 hsa-miR-431-5p hsa-miR-454-3p hsa-miR-4735-5p hsa-miR-489-3p
hsa-miR-497-3p hsa-miR-500b-5p hsa-miR-503-3p hsa-miR-519d-3p hsa-miR-520a-5p hsa-miR-520b-3p hsa-miR-520c-3p hsa-miR-520d-5p hsa-miR-520e-3p hsa-miR-526b-3p hsa-miR-542-3p hsa-miR-5590-3p hsa-miR-6504-3p hsa-miR-93-3p
